# CLADRIBINE

Organism: Homo sapiens
Source: Harmonizome dataset DGIdb Drug Targets 2026
Set type: drug
Association: protein-drug associations by data aggregation and curation
Measurement: association by data aggregation

2'-Deoxyadenosine in which the hydrogen at position 2 on the purine ring has been substituted by chlorine. It inhibits the synthesis and repair of DNA, particularly in lymphocytes and monocytes, and is used as an antimetabolite antineoplastic drug for the treatment of lymphoid malignancies including hairy-cell leukaemia and chronic lymphocytic leukaemia. (Chemical Entities of Biological Interest Ontology, CHEBI_567361)

Genes (15):
NT5C1A BCL2L2 DCK DIABLO RRM2B RRM2 RRM1 XIAP CDKN1A ADA IL2RA TGFB1 YES1 TP53 NFE2L2

Link: https://dgidb.org/results?searchType=drug&searchTerms=CLADRIBINE
